Set: Dysautonomia, Familial
Species: Homo sapiens
Database: Enrichr library DisGeNET
Set type: genes associated with a disease
Resource: https://www.disgenet.org

Genes (45):
- ATL1 (atlastin GTPase 1)
- PRDM12 (PR/SET domain 12)
- MAOA (monoamine oxidase A)
- BCL2L11 (BCL2 like 11)
- RETREG1 (reticulophagy regulator 1)
- SPTLC2 (serine palmitoyltransferase long chain base subunit 2)
- SPTLC1 (serine palmitoyltransferase long chain base subunit 1)
- TUBA1B (tubulin alpha 1b)
- APOE (apolipoprotein E)
- DST (dystonin)
- LSM2 (LSM2 homolog, U6 small nuclear RNA and mRNA degradation associated)
- ELP3 (elongator acetyltransferase complex subunit 3)
- KDELR2 (KDEL endoplasmic reticulum protein retention receptor 2)
- STMN2 (stathmin 2)
- GLA (galactosidase alpha)
- GMPPA (GDP-mannose pyrophosphorylase A)
- PHOX2B (paired like homeobox 2B)
- S100A12 (S100 calcium binding protein A12)
- BGLAP (bone gamma-carboxyglutamate protein)
- MSC (musculin)
- NTRK1 (neurotrophic receptor tyrosine kinase 1)
- TNFSF11 (TNF superfamily member 11)
- PRNP (prion protein (Kanno blood group))
- SCN9A (sodium voltage-gated channel alpha subunit 9)
- SCN11A (sodium voltage-gated channel alpha subunit 11)
- NGF (nerve growth factor)
- FKBP4 (FKBP prolyl isomerase 4)
- RBM24 (RNA binding motif protein 24)
- AAAS (aladin WD repeat nucleoporin)
- DNMT1 (DNA methyltransferase 1)
- CTNNAL1 (catenin alpha like 1)
- WNK1 (WNK lysine deficient protein kinase 1)
- ATL3 (atlastin GTPase 3)
- ELP1 (elongator acetyltransferase complex subunit 1)
- SRSF3 (serine and arginine rich splicing factor 3)
- NOS1 (nitric oxide synthase 1)
- KIF1A (kinesin family member 1A)
- CEACAM1 (CEA cell adhesion molecule 1)
- SERPINA1 (serpin family A member 1)
- DBIL5P2 (diazepam binding inhibitor-like 5 pseudogene 2)
- BECN1 (beclin 1)
- SLC6A4 (solute carrier family 6 member 4)
- TECPR2 (tectonin beta-propeller repeat containing 2)
- COQ2 (coenzyme Q2, polyprenyltransferase)
- TTR (transthyretin)
